Organism: Mus musculus
Source: miEAA, GO Annotations indirect mature

microRNAs (44):
mmu-let-7b-5p, mmu-miR-122-5p, mmu-miR-124-3p, mmu-miR-129-5p, mmu-miR-134-5p, mmu-miR-136-5p, mmu-miR-149-5p, mmu-miR-15a-5p, mmu-miR-16-5p, mmu-miR-181a-5p, mmu-miR-1897-5p, mmu-miR-1927, mmu-miR-1930-5p, mmu-miR-195a-5p, mmu-miR-208a-3p, mmu-miR-208b-3p, mmu-miR-216a-5p, mmu-miR-216b-5p, mmu-miR-223-3p, mmu-miR-26a-5p, mmu-miR-301b-3p, mmu-miR-302a-3p, mmu-miR-30e-5p, mmu-miR-324-3p, mmu-miR-329-3p,
mmu-miR-339-5p, mmu-miR-34a-5p, mmu-miR-362-3p, mmu-miR-377-3p, mmu-miR-425-5p, mmu-miR-449a-5p, mmu-miR-466f-3p, mmu-miR-466i-3p, mmu-miR-466m-3p, mmu-miR-466o-3p, mmu-miR-499-5p, mmu-miR-500-3p, mmu-miR-501-3p, mmu-miR-615-5p, mmu-miR-677-5p, mmu-miR-692, mmu-miR-758-3p, mmu-miR-760-5p, mmu-miR-9-5p

microRNA set: response to organonitrogen compound (GO:0010243)
